Gene list: endocardium formation
Species: Danio rerio
Database: FishEnrichr library Phenotype GeneRIF
Set type: genes linked to the term through PubMed papers that mention both

Genes (12):
acvrl1, efnb2a, gna13b, heg1, hmmr, id4, klf2a, krit1, notch1a, nrg1, s1pr2, serpine1
